Set: TG(20:2n6/18:1(9Z)/o-18:0)
Species: Homo sapiens
Database: Harmonizome dataset HMDB Metabolites of Enzymes
Link: http://www.hmdb.ca/metabolites/HMDB53406
Set type: metabolite
Association: protein-metabolite associations by manual literature curation
Measurement: association by literature curation

Genes (34):
- CD36 (CD36 molecule (CD36 blood group))
- CPT1A (carnitine palmitoyltransferase 1A)
- APOB (apolipoprotein B)
- CEL (carboxyl ester lipase)
- APOA5 (apolipoprotein A5)
- DGAT1 (diacylglycerol O-acyltransferase 1)
- CPT1B (carnitine palmitoyltransferase 1B)
- MTTP (microsomal triglyceride transfer protein)
- APOE (apolipoprotein E)
- PNPLA3 (patatin like domain 3, 1-acylglycerol-3-phosphate O-acyltransferase)
- LIPG (lipase G, endothelial type)
- DGAT2 (diacylglycerol O-acyltransferase 2)
- PNLIPRP2 (pancreatic lipase related protein 2 (gene/pseudogene))
- CPT2 (carnitine palmitoyltransferase 2)
- PNLIP (pancreatic lipase)
- P4HB (prolyl 4-hydroxylase subunit beta)
- MOGAT1 (monoacylglycerol O-acyltransferase 1)
- PLB1 (phospholipase B1)
- CES1 (carboxylesterase 1)
- LIPE (lipase E, hormone sensitive type)
- SLC27A1 (solute carrier family 27 member 1)
- APOC3 (apolipoprotein C3)
- LIPA (lipase A, lysosomal acid type)
- MOGAT3 (monoacylglycerol O-acyltransferase 3)
- CETP (cholesteryl ester transfer protein)
- MOGAT2 (monoacylglycerol O-acyltransferase 2)
- APOA1 (apolipoprotein A1)
- LIPF (lipase F, gastric type)
- LPL (lipoprotein lipase)
- PNPLA4 (patatin like domain 4, phospholipase and triacylglycerol lipase)
- APOA4 (apolipoprotein A4)
- PNLIPRP1 (pancreatic lipase related protein 1)
- LIPC (lipase C, hepatic type)
- MGLL (monoglyceride lipase)
